Gene set: PMC4002480-pone.0095987.pdf-3-Down-regulated
Species: Homo sapiens
Database: Enrichr library Rummagene signatures
Study: PMC4002480
Set type: gene sets mined from supplementary tables of open-access papers
Resource: https://rummagene.com/

Labelled down (9):
ISL1 KRT84 ZIC5 GPR88 ACSM4 SLC32A1 ADCY2 MEOX2 KRT5
